NSC-66209
Homo sapiens, DGIdb

Targets (14):
- BLM (BLM RecQ like helicase): DTC
- L3MBTL1 (L3MBTL histone methyl-lysine binding protein 1): DTC
- CBX1 (chromobox 1): DTC
- MAPT (microtubule associated protein tau): DTC
- PLK1 (polo like kinase 1): DTC
- ADAMTSL4-AS1 (ADAMTSL4 antisense RNA 1): DTC
- BAZ2B (bromodomain adjacent to zinc finger domain 2B): DTC
- EHMT2 (euchromatic histone lysine methyltransferase 2): DTC
- POLB (DNA polymerase beta): DTC
- MPI (mannose phosphate isomerase): DTC
- TSG101 (tumor susceptibility 101): DTC
- RECQL (RecQ like helicase): DTC
- KDM4A (lysine demethylase 4A): DTC
- APEX1 (apurinic/apyrimidinic endodeoxyribonuclease 1): DTC
